# otic vesicle development (GO:0071599)

Organism: Danio rerio
Source: FishEnrichr library GO Biological Process GeneRIF Predicted zscore
Set type: genes predicted for the term from their co-expression with genes already linked to it

Genes (65):
arf1, cenpw, rap1aa, kri1, rac1a, yap1, stm, elavl1a, tp53, plxnb2a.1, ezh2, nusap1, ddx39ab, snu13b, esco2, ehd1b, ajuba, ncaph, gpc4, etv4, dvl2, akap12b, nipblb, tdgf1, ccnd1,
cxcr4a, sox19a, smo, dkc1, vrtn, ror2, tnnt2a, sfrp1a, ddx27, asb11, mych, apela, nppb, plrg1, mapk14a, fgf3, pcna, sae1, tor1, fbl, wls, foxh1, pou5f3, itga5, id1,
snai1a, fermt2, slc16a1b, ybx1, gata6, amotl2a, hdac1, rab11a, tbx16, eif4ebp3l, vox, ssrp1a, slc43a1a, rock2a, ryk
